intramolecular transferase activity
Sus scrofa, Gene Ontology annotations

Catalysis of the transfer of a functional group from one position to another within a single molecule.

Identifier: GO:0016866
Synonyms: mutase activity
Parent terms: is a isomerase activity
Child terms with annotated genes: methylmalonyl-CoA mutase activity (1); pseudouridine synthase activity (13); intramolecular phosphotransferase activity (10); intramolecular aminotransferase activity (1); oxidosqualene cyclase activity (1); intramolecular hydroxytransferase activity (2)
Aspect: molecular function
Evidence codes: IEA electronic annotation

Genes annotated directly (2):
- LSS (lanosterol synthase): enables, IEA
- MMUT (methylmalonyl-CoA mutase): enables, IEA

Further genes annotated to more specific terms (26):
PMM2, PUS7L, PGAM2, PGM2L1, PGM3, ALOXE3, ALOX15, RPUSD1, TMEM86B, RPUSD4, PUS1, PUSL1, A0A287AHT6, TRUB1, PMM1, DKC1, PGAM1, RPUSD3, RPUSD2, TRUB2, PUS7, PUS3, PGM2, PGM5, BPGM,
PUS10
